Organism: Mus musculus
Source: ChIP-Atlas target genes
Method: ChIP-seq peaks within 1 kb of the transcription start site, averaged over public experiments; at most 1,000 genes are listed

Genes ranked by mean peak score (1000):
Enkd1 4933405L10Rik Osbpl9 Atp6ap2 Ing3 Tmem97 Ss18l2 Lrrfip1 Dcaf11 Rbfox2 Rtn4 Rab3gap1 Os9 Setd4 Polr2f 1700088E04Rik Ccng1 Shisa7 Exoc1 Sdhaf1 Tesmin Akr1e1 Mad2l1 Klhl7 Ap3m2
Cep295 Ttc1 Pcf11 Pcnx3 Map3k11 Neurl3 Pafah1b2 Atp6v0d1 Degs1 Akirin2 Hmgb2 Arhgef3 Snrpb Rhoh Asl Pira6 Npdc1 Rab33b Csnk1d Flad1 Pira7 Pira4 Pira11 Gm14548 Depp1
Bcl7b Nfyc Tnfaip8l2 Rsbn1 Adnp Zfp317 Wdcp Tcerg1 Tmem170 Myl6 Pgm1 Fam221a Dusp23 Nedd8 Gmpr2 Prpf8 C130050O18Rik Tmem11 Cdc25a Ube4a Zfp473 Vrk3 Katnal1 Taf1a Grm3
Tcf24 Zfand2a Cep97 Malsu1 H1f2 Otub1 Tm2d2 Adam9 Myadm Eif1 Fbrsl1 Atp6v1h Tmem138 Cyb561a3 Cd55 Btf3l4 Dcaf12 Hmgxb3 Slc35f5 Slc28a2b Aco1 Zfp938 Chchd2l2 Mgst1 Rasa3
Clstn3 Scd2 Sgce Peg10 Gm5165 Gse1 Hps5 Gtf2h1 Atmin Zfp809 Anapc15 Nt5c3 Rab21 Sspn Ogt Man1a Pcyox1l Ndufaf3 Tfip11 Naa10 Inpp4a Ptprf Bub1 Ppil4 Banp
Nap1l4 Rbm18 Mrrf Spi1 Tshz1 Glul Brk1 Arhgap18 Zfp750 Ptp4a1 Btg1 Timm17a Ap1m1 Btnl2 Snx11 Zwint Matcap1 Dhodh Ext1 Lsm4 Trps1 Spry4 Adamts17 Msh5 Edrf1
Arhgdib Zfp91 Lpxn Txndc9 Rbks Eif5b Babam2 Steap3 Smpd1 Rbp2 Mr1 Gm51425 Dars1 Ms4a3 Kif1c Inca1 Otx1 Prkcsh Odad3 Adcy7 BC049762 Gm12258 Dennd1b Znhit1 Plod3
Tppp3 Rbm25 Them4 Cox20 Cks2 Cklf Rnf4 Ap5b1 Tank Snx17 Eif2b4 Nek9 Rabgef1 Brd3os Snx32 Luzp1 Rgs9 Med11 Zfp408 Sptbn1 Diaph1 Gbp3 Rnft1 Ypel5 Plscr1
Plec H3f3b 9430069I07Rik Vps33b Mtmr4 Atf7 Msn Slain1 Trappc2b Tmem250 Tcaf2 Khdc4 Trib2 Anxa5 1810062G17Rik Hmox1 Taf5 Zfp568 Alg14 Arid1a Rspry1 Psme3ip1 Kdm3a Gli2 Nme7
Blzf1 Calcrl A630001G21Rik Zmym6 Csf2rb Swi5 Golga2 Cnrip1 Gyg1 Crebl2 Rpusd1 Chtf18 Thpo Chrd Zfpl1 Cdca5 Zfp445 Hjurp Ankhd1 A730008H23Rik Calr3 1700030K09Rik Ist1 E2f4 Limk2
Rab40c Nfatc2 Sntb2 Ddx56 Gatad2b Trim56 Isca1 Ncoa2 Mtpap Acbd6 Asf1b Gcnt1 Fbxo11 Gm45871 Zfp667 Snx15 Uqcrc1 Tti2 Zfp687 Ogfod3 Hexd Parl Arid3a Trpm7 Rnaseh2a
Pax6 Evi5l Zfp944 Zfp758 Retreg2 Cnppd1 Pagr1a Ptgs1 Jmjd1c Zfp943 Zfp942 Gm1110 Vps11 Bet1 Mri1 Ckap2 2310033P09Rik Trim30c Sumf1 Lilrb4a Rfx1 Dhx34 Mtfr1l Tasp1 Lta4h
Ctps1 Otud6b Crlf3 Picalm 1700008O03Rik Rgs18 Ssr1 Gjb3 Aph1a Nsfl1c Pacrgl Ccdc150 Snx14 Kbtbd7 Ppcdc Kcnh2 Uros Gbp2 Zfp207 Brpf1 Gosr1 Knl1 Lst1 Rnf144a Med16
Ccdc142 Rgp1 Gba2 Npas4 Lilrb4b Lpar6 Ccnjl Sec16a Gnai3 Tox4 Rab2b Mterf2 Sall4 Dlgap5 Zscan25 Blcap Hyls1 Fnta Sfi1 Caml Ddx39a Itgb1 Eef1e1 F10 Irs2
Anapc10 Abce1 Ppp6r3 Csf3r Ppm1b Cnot1 Ppp1r12a Pdp1 Ado Kcnab3 Pals1 Ddx18 Sesn2 Klhdc4 Crlf2 Ppp1r13l Ankrd11 Xrcc5 Vps13d Sos2 Acaa2 Atf3 Ube2e1 Pcid2 Cul4a
Alkbh5 Tex261 Slc39a1 Mgat1 Rhob Washc2 Pgm2 Nat10 Trap1 Etfrf1 Clcn5 Rpl41 Or6f1 Abcb8 Got2 Nono Srcap Ccnl1 Tomm6 Mpdu1 E4f1 Hacd2 Kctd1 Cyp51 Aftph
Rpl13a Tmem158 Zfp869 Sall3 Ppt1 Milr1 Lsm6 Atg16l1 Zmym4 Pdpn Bcl6 Egr2 Rnf170 Kcnu1 Hook3 Ash2l Rps5 Ogfod1 Nudt21 Fcrlb Mrpl44 Hspa14 Cdnf Zfp788 Capn10
Prkn Pacrg Tmem161a Cstdc6 Tmem131 Ptprn Or4k51 Ptpn22 Kxd1 Dus2 Ddx28 Ybx2 Tbc1d15 Chchd3 Ift74 Cs Eif4ebp2 Cxxc1 Mon2 Ppm1k Esd Puf60 Ccdc174 Cast Esyt1
Rpl3 Rchy1 Atp2a2 P2ry10 Or8k3 Imp4 Vma22 Cops3 Nit2 Nudt18 Trappc6b Zfp64 Akap1 Atp5mg Opa3 Echs1 Vps37c Tmem183a Sp2 Neu1 Ankrd37 Trp53rka Tarm1 Tagln2 Tacc1
Gtf3c6 Timm17b Pqbp1 Brd3 1110038F14Rik Ube2o Slc12a6 Fam53a Plin3 Npr1 Tbp Fbxo46 Esrra Cstdc5 Incenp Clock Trim24 Cops6 Dusp6 Poc1a Ubxn2a Sh2b1 Lin28b Vmp1 Ptrh2
Ibtk Tbcel Stub1 2010003K11Rik Dynlt2a2 Dynlt2a3 Arl6ip5 Mavs Cyth2 Xrcc2 Tsn Nin Dedd Zpbp Ube2q1 Pdss1 Idh1 Coq7 Lfng Tssk6 Pi16 Ndufa13 Tmem198b Hal Zfp97
Ppm1l Vsir Prorp Fam117b Chtop Zfp24 Slc38a7 Arap1 Apmap Rmi1 Hnrnpk Slbp Plekho2 Slc25a44 Get1 Cradd Triap1 Spc24 Rlim Gatc Ugt1a6b Cdk11b Asmt Rad21 Ilkap
Clk3 Ermardl2 Pbld2 Nars1 Hnrnph3 Gm3325 Cenpu Nudcd3 Farsa Skic3 Cstf2t Arsk Smarcal1 Msgn1 Tcirg1 Hdc Cyld Cenpc1 Arl4d Phlda1 Gpkow Ciao3 Pde4b Klhl6 Angel2
BC005537 Prdm4 Saxo6 Zbtb18 Mta3 Or8u8 Trim25 Ddx39b Or4e2 Tcte3 Pde6d Cops7b Slc39a6 Elp2 Nxpe3 Rnase4 Rabepk Ap1g1 Ang Ddx5 Cep95 Aspscr1 Ap5s1 Siah1a Ermardl1
Vav1 Ca11 Ugt1a6a Soat2 Prorsd1 Mpc1 Elf3 Camsap2 Rptor Resp18 Eid2b Gss Akna Fbxw9 Mindy1 Cmtr2 Atosb Cherp H2-Q10 Zfp945 Ermard Med18 Tal1 Psmd1 Vrk1
Mphosph6 C1galt1c1 Lonp1 Gask1b Clec4e Catsperd Cacng2 Nrm Mcat Sugp2 Nudt15 Lrrc61 Gm38396 Armc6 Ier3ip1 Camta2 Adh5 Mtch2 Mettl17 Fbp2 Eva1c Pdhx Cntnap1 Ccr10 Apip
Rpe Ogfrl1 Nfkbil1 Mars1 Atp6v1g2 Slc38a10 Rita1 Ddx54 Brinp3 Tpp2 Cct8 Adat1 Slc39a9 Fbl Fam91a1 Erh Csta3 Atp7b Alg11 Rras Ggt1 Osgin1 Fem1b Copg2 Vps26a
Prelid3b Fam161b Eif3e Cxcl2 Coq6 Ddx19b Gm13290 Gm13289 Gm13285 Fam110a Stx12 Nr3c2 Ncam1 Coa7 Rpl13 Or52h1 Kctd7 Polr1f Trappc5 Rbm4 Psmd4 Dazap2 Zfp949 Slc25a20 Ppp2r5c
Gm6712 Gm29733 Cdk2ap2 Camkk2 Gba1 Slc13a2 Rbl2 Pparg Rpl39 Uqcrb Prepl Ramacl Camkmt Tspyl4 Med6 Pradc1 Cct7 Blvra Supt4a Ctcf Ndufs7 Grk5 Abcd2 Timm8a1 G3bp1
Emb Calu Zfp963 Tmem218 Dph5 Zfp960 Supt20 Gm13288 Polr1has Polr1h Acp3 Gm10509 Mrpl55 Trip4 Prmt7 Otos B3gnt9 Kdg4 Celsr1 Spns2 Eapp Zbtb45 Sdhc Mpz Dnajc7
Asb1 Ccng2 Napg Strip1 Thnsl1 Pop5 Mien1 Gon4l Enkur Prrg2 Nosip Ints4 Or6k2 Mfap1b Fnbp4 Acss2 Ascc3 Mettl3 Magoh Gpn3 Fam216a Cd47 Serpinb2 Coq9 Ciapin1
Rbis Fancm Ganab Cebpd Zfp451 Itga2b Gpatch3 Rsl1d1 Nuf2 Irak1bp1 Il4ra Ccdc88a Gm13276 Ptprv Ptpn7 Naa25 Mcur1 Vinac1 Tyw1 Ttl Sbds Nsrp1 Lpcat4 Zfp507 H4f16
Ddx10 Rac1 Prpf38a Orc1 Mtfr2 Mrpl4 Dop1b Chmp1b Ahcyl1 Stx7 Fis1 Akip1 Tespa1 Ppp1r16b Ccndbp1 Stat2 Tyw3 Ints12 Gstcd Cryz Brf2 Ly9 Ghitm Fem1a Cul2
Ccdc15 Sla2 Klhl20 Dcp1a Abca13 Mpc2 Dcaf6 Cep78 Rps27l Pfkfb2 Ep300 Itprid2 Dusp12 Gstm6 Ubxn6 Hnrnpl Hdgfl2 Fam50a Adprs Ssbp1 Sart3 Iscu Stum Wipf1 Wdr7
Shkbp1 Icos Gabarapl2 Dtx4 Thap7 Mettl25 Ccdc59 Vta1 Heatr5b Gpatch11 Supt7l Slc4a1ap Ric8b Tle4 Elp6 Ostm1 Zc3h11a Zbed6 Hivep2 Zbtb43 Ppp2cb Mxi1 Calr Aldh9a1 Ifnz
Tnfrsf14 Suco Gns Shcbp1 Wwc2 Rpp40 Rcor3 Itfg2 Fbxo15 Ubr5 Spag1 Lrrn3 Hdac10 Dennd6b Dennd10 Aopep Rbm43 Hacd4 Cd37 Ppme1 Naip2 C2cd3 Rad51ap1 Ferry3 Cd320
R3hcc1 Cenpt Zfand4 Synj2 Senp3 Dock2 Dcaf1 Iba57 Nccrp1 Trp53rkb Riox1 Med26 Ebp Atp6v0a1 Nanp Ctdp1 Zbtb20 Smim19 Slc20a2 Manbal Endov Tspan4 Polr2l Pik3cg Pcyox1
Mcrs1 Zbtb11 Kat6b Epc2 Cd33 Pard3 Lancl1 Gnl3l E2f3 Csnk1g1 Ndel1 Erlin2 Cdc16 Ccna2 Hnrnpc Elk1 Pomt1 Mrpl33 Eif3f Ehd4 H2bc18 Gins3 Alkbh3 Adcyap1 Sc5d
Zc3h6 Slc25a25 Reep6 Ppan Pcsk4 Mbd6 Gmeb2 Dpy30 Clcn4 Snx5 Papolg Mgme1 Kif3b Zfp108 Naxd Tesk2 Dld Cmtm8 Zfc3h1 Thap2 Sorbs1 Ptk2b Maff Csnk2a2 Acsf2
Vav3 Srebf1 Rps19bp1 Rhobtb1 Ttyh3 Spire2 Rrm1 Megf9 Atg4d Zzef1 Ppp2r5a Med23 Golga7 Cyb5d2 Pram1 Cxcr4 Tnpo2 Tcp1 Tars1 Mrpl18 Katna1 Hsd11b1 Coro2a Atp23 Telo2

Factor: Hoxb4 (homeobox B4)
